Organism: Caenorhabditis elegans
Source: Alliance of Genome Resources curated wild-type expression

Genes expressed here (4):
- egl-18 (Putative transcription factor egl-18): (Nematoda Life Stage, in situ reporter) PMID:11532911
- elt-6 (Transcription factor elt-6): (Nematoda Life Stage, in situ reporter) PMID:11532911
- hlh-2 (Helix-loop-helix protein hlh-2): (Nematoda Life Stage, immunohistochemistry) PMID:9187144
- ten-1 (EGF-like domain-containing protein;Teneurin-1;Tox-GHH domain-containing protein): (Nematoda Life Stage, in situ reporter) PMID:15936327

Structure: ABplppaaa
embryonic cell
Identifier: WBbt:0005998
Parent terms: is a embryonic cell
